# Stat4 (signal transducer and activator of transcription 4) (part 2 of 3)

Organism: Mus musculus
Source: UniBind robust binding sites
Method: ChIP-seq peaks with a well-placed motif match, within 1000 bases of a transcription start site; from most of the collection's experiments

Genes with a site, most supported first, continued:
Lyrm4, Gm47754, Ssr1, Slc35b3, ENSMUSG00000096932, Nedd9, ENSMUSG00000114585, Nol7, Ranbp9, Rnf182, Tpmt, Kdm1b, ENSMUSG00000097375, Gm37238, Cks2, Higd2a, Nop16, Grk6, Pdlim7, Ddx41, ENSMUSG00000114633, B230219D22Rik, Hnrnpa0, Ercc6l2, Zfp457,
Zfp729a, ENSMUSG00000114923, ENSMUSG00000044081, Zfp65, Tent4a, Ndufs6, Mrpl36, Sdha, Ccdc127, Zfp825, Gm49763, Arsk, Skic3, Arb2a, Arrdc3, ENSMUSG00000089827, Lysmd3, Rps23, Zfyve16, Arsb, Gm47210, F2rl2, Cdk7, Cenph, Slc30a5,
Gm41043, Kif2a, Smim15, Map3k1, Arl15, 4833420G17Rik, Psmd6, Rtraf, Gng2, ENSMUSG00000114937, Anxa7, Rps24, Arf4, ENSMUSG00000090861, Nek4, Glt8d1, Spcs1, Nisch, Timm23, Parg, Bmpr1a, Ghitm, Gm17173, Wdhd1, Socs4,
Gm49150, Gm49310, Pip4p1, Hnrnpc, Lrp10, ENSMUSG00000115767, Ska3, Mrpl57, Phf11b, Cab39l, Setdb2, Cdadc1, Mipep, Mipepos, Kpna3, Dleu2, ENSMUSG00000097997, ENSMUSG00000098626, Rnaseh2b, Extl3, Dpysl2, Gm5464, Ccar2, Polr3d, Mir320,
Nudt18, Gm4606, Rcbtb2, Lcp1, ENSMUSG00000089733, Zc3h13, Sugt1, Diaph3, Tdrd3, ENSMUSG00000114980, Fbxl3, Rbm26, Spry2, Rap2a, Ipo5, Tmtc4, Fbxo4, Wdr70, Nipbl, Spef2, Brix1, Rad1, Amacr, Dap, Polr2k,
Ywhaz, Zfp706, Gm26766, Ncald, Ubr5, Gm49312, Klf10, Azin1, Gm49077, Med30, Ntaq1, Rnf139, Gm49356, Asap1, St3gal1, Chrac1, ENSMUSG00000101132, Hsf1, Bop1, Fbxl6, Slc52a2, Tonsl, Kifc2, Zftraf1, Ppp1r16a,
Lrrc14, Recql4, C030006K11Rik, Rpl8, Myh9, Cyth4, Lgals1, Tomm22, Gm16575, Dnal4, Tab1, Mief1, Atf4, Enthd1, Tnrc6b, Adsl, Mrtfa, Xpnpep3, St13, Rbx1, Aco2, Phf5a, Polr3h, Ccdc134, Srebf2,
Gm20324, Arfgap3, Ttll1, Tspo, Samm50, Tbc1d22a, Selenoo, Mapk11, Zcrb1, Pphln1, Prickle1, Ano6, ENSMUSG00000097643, Arf3, Ddn, Gm49437, ENSMUSG00000116506, Tmbim6, Smarcd1, Larp4, ENSMUSG00000100084, Letmd1, ENSMUSG00000097827, Bin2, Cela1,
Nr4a1, Soat2, Sp1, Pcbp2, ENSMUSG00000052414, Atf7, Zfp263, Ubald1, Glyr1, Ubn1, Socs1, Prm1, Ntan1, ENSMUSG00000099314, Mpv17l, Pdxdc1, Nde1, Prkdc, Mcm4, Cebpd, Top3b, Sdf2l1, Snap29, Pi4ka, Lztr1,
Med15, Dgcr8, Gnb1l, Rtl10, Parl, Eif2b5, Dvl3, Gm16618, Psmd2, Magef1, Vps8, Map3k13, 1300002E11Rik, Senp2, Tra2b, Gm46560, Senp5, Pak2, Ubxn7, Lrch3, Osbpl11, Hacd2, ENSMUSG00000116840, Parp14, Parp9,
Dtx3l, Wdr5b, Cstdc4, Gm10913, Csta3, Cd86, Gm49734, Ccdc191, Qtrt2, Plcxd2, Bbx, Rpl24, Gm28037, Pcnp, Cldnd1, 1700022E09Rik, Arl13b, Zfp654, Cggbp1, Gabpa, Atp5pf, Hemk2, Ltn1, Rwdd2b, Mis18a,
A930006K02Rik, Gm49626, Gm49625, Setd4, Gm49953, ENSMUSG00000023795, Agpat4, Chd1, Lnpep, Zfp945, Srrm2, E4f1, Zfp598, Mapk8ip3, Unkl, Ciao3, Antkmt, Stub1, Luc7l, Atp6v0e, Kifc5b, Nudt3, Gm49741, Rps10, ENSMUSG00000087387,
Gm49804, Snrpc, Rpl10a, Gm49889, ENSMUSG00000066170, ENSMUSG00000097714, BC004004, Ccdc167, ENSMUSG00000117434, Wdr4, Gm50103, Ndufv3, Rasal3, Daxx, BC051226, Dxo, Whr1, H2-Q4, ENSMUSG00000079505, H2-Q7, Flot1, Abcf1, H2-T24, Cenpq, Mmut,
Runx2, ENSMUSG00000073394, Supt3, Cdc5l, B230354K17Rik, Aars2, Mrpl14, Tmem63b, 4930542M03Rik, Mrps18a, Mad2l1bp, Polr1c, Yipf3, Cul7, Rrp36, Cnpy3, Ubr2, Mrps10, Gm20517, Bysl, Med20, Treml2, Tbc1d5, ENSMUSG00000103753, Yju2,
Gm16712, Ubxn6, Sema6b, Lonp1, Rfx2, Man2a1, Myl12a, Gm49909, Ypel5, Lbh, Srd5a2, Dpy30, Ttc27, Sos1, Cox7a2l, Ttc7, 4833418N02Rik, Calm2, Msh6, Svil, Zeb1, ENSMUSG00000063087, ENSMUSG00000103138, Kif5b, ENSMUSG00000117519,
Ccny, Rock1, Snrpd1, Mib1, Riok3, Rmc1, Ttc39c, Ss18, Rnf138, Rprd1a, Tpgs2, AW554918, Pik3c3, Wdr33, Epb41l4aos, Gm23639, Fam13b, Brd8, Kif20a, Ctnna1, Smim33, Sting1, Gm41693, Ndufa2, Ik,
Hars1, Hars2, Zmat2, ENSMUSG00000065145, Fchsd1, Dcp2, Cep120, Gm50283, Smim3, Dctn4, Rbm22, Tcof1, Camk2a, Malt1, Ldlrad4, Acaa2, ENSMUSG00000088689, Gm23119, BC031181, Gm50313, Ark2n, ENSMUSG00000056682, Slc66a2, Gm45871, Mrpl21,
Ighmbp2, Cdk2ap2, Syt12, Dpp3, Eif1ad, Banf1, Sart1, ENSMUSG00000117959, Fibp, Efemp2, Map3k11, Pcnx3, Znrd2, Gm50387, Scyl1, Slc25a45, Pola2, Men1, Sf1, ENSMUSG00000079467, Prdx5, Trmt112, Gpr137, Bad, Atl3,
Slc3a2, Stx5a, Polr2g, Ints5, Mta2, Incenp, ENSMUSG00000118100, Gm50324, Gm50345, A430093F15Rik, Slc15a3, ENSMUSG00000118027, Gnaq, Klf9, Ptar1, Tjp2, Pabir1, Smarca2, Rfx3, Jak2, Atad1, Stambpl1, Pcgf5, Tnks2, Noc3l,
Sorbs1, Aldh18a1, Lcor, Frat2, Mms19, Hps1, Gm16244, ENSMUSG00000117796, Hif1an, Mrpl43, Twnk, Hps6, Pprc1, Arl3, Sfxn2, Cfap43, Smndc1, ENSMUSG00000117768, Gfra1, Rab11fip2, ENSMUSG00000091378, Eif3a, Nmt2, Dclre1c, Mcm10,
Nudt5, Cdc123, Itih5, Pfkfb3, Gm17490, Ankrd16, Fbh1, Mindy3, Nebl, 4930426L09Rik, Pip4k2a, Pdss1, ENSMUSG00000069136, Abi1, Pnpla7, Mrpl41, Nrarp, Sapcd2, C8g, Fbxw5, Gpsm1, Gm13563, Inpp5e, Notch1, Snora17,
Snhg7os, Med22, Rpl7a, Rexo4, Vav2, Brd3, Ttf1, Coq4, Trub2, Odf2, Dync2i2, Crat, Tor1a, BC005624, Prrc2b, Bbln, Ptges2, Slc25a25, Lrsam1, Rpl12, Zbtb43, Fbxw2, Traf1, Stom, Ttll11,
Psmb7, Arhgap15, Rbm43, Arl6ip6, Prpf40a, Gpd2, ENSMUSG00000054181, Wdsub1, Marchf7, Rbms1, Galnt3, Gm28638, Cers6, Ppig, Tlk1, Sp3os, Wipf1, Atf2, Haglr, Dnajc10, ENSMUSG00000081801, P2rx3, Celf1, Psmc3, Gm13778,
Arfgap2, Cd82, Gm10804, Prr5l, Gm13905, Trim44, Abtb2, Dnajc24, ENSMUSG00000074981, Emc7, Knl1, Rmdn3, Ndufaf1, Mga, Tmem87a, Ganc, Haus2, Lrrc57, ENSMUSG00000065083, Ccndbp1, Mapda, Lcmt2, Tubgcp4, Zscan29, Mfap1b,
Ctdspl2, Mageb3, Atp8b4, Trpm7, Dusp2, Fahd2a, Bcl2l11, Tmem87b, Polr1b, ENSMUSG00000103532, Ckap2l, Gm14023, Snrpb, Spef1, Mavs, Pank2, Kat14, Pet117, Gzf1, 3300002I08Rik, Cst7, Gins1, Fkbp1a, ENSMUSG00000087433, Psmf1,
Pdrg1, Plagl2, Chmp4b, Raly, Ahcy, ENSMUSG00000109877, Pigu, Mir695, Eif6, Gm16098, Cep250, Cpne1, Rbm12, Gm28036, Rbm39, Dlgap4, 4930405A21Rik, Samhd1, Rbl1, Snhg17, Tox2, Fitm2, ENSMUSG00000053353, Serinc3, 0610039K10Rik,
Ada, Dnttip1, Wfdc3, Acot8, Zswim3, Zfp335os, Elmo2, Trp53rka, Eya2, Prex1, Trp53rkb, Aurka, Cstf1, Cass4, Rtf2, LOC118568483, Lsm14b, Osbpl2, Adrm1, Cables2, Mrgbp, Arfgap1, Tpd52l2, Uckl1, Mrps28,
Zbtb10, Ythdf3, ENSMUSG00000082766, Ect2, 1700125G22Rik, Rpl22l1, ENSMUSG00000103827, Mynn, Ndufb5, Mrpl47, Fxr1, Gm43077, Ccna2, Cetn4, Bbs12, Gm43439, Afg2a, Nudt6, Intu, Fundc2b, Gm20750, Supt20, ENSMUSG00000106553, P2ry12, Mbnl1,
Dhx36, ENSMUSG00000103905, Mir8120, Kpna4, Nmd3, Ppid, Map9, ENSMUSG00000074513, Prcc, Crabp2, Cct3, Tsacc, Smg5, Ssr2, Msto1, Ash1l, Dap3, Scamp3, Flad1, Atp8b2, Ltap1, Ubap2l, Gm53012, S100a6, Them4,
Snx27, Zfp687, ENSMUSG00000085956, Pip5k1a, Setdb1, Prpf3, Gm26594, H3c13, Gm42743, Gm20628, H2bc18, ENSMUSG00000094812, ENSMUSG00000087610, Rnf115, Polr3c, Prkab2, Sec22b, Gm15999, Hipk1, Rsbn1, Phtf1, Phtf1os, Tafa3, Ddx20, Gstm1,
Stxbp3, Agl, Rwdd3, Ap1ar, Gm43653, Ostc, Ube2d3, 4930539J05Rik, Slc39a8, H2az1, ENSMUSG00000105676, Eif4e, Mir1956, Bcl10, 2410004B18Rik, Dnajb4, Zzz3, Gm40182, Lrrc40, Gm43362, Tmem68, Tgs1, Ubxn2b, Trp53inp1, Ints8,
Gm11822, Gem, Nbn, Atp6v0d2, Map3k7, Rngtt, Gm11934, C9orf72, ENSMUSG00000084828, Aptx, Ccl27a, Zbtb5, Tomm5, Ncbp1, Tstd2, Tbc1d2, Dnajc25, ENSMUSG00000092345, Ptbp3, ENSMUSG00000046145, Slc31a1, Fkbp15, Akna, Cdk5rap2, Megf9,
Snapc3, Mllt3, Gm12631, Itgb3bp, Gm24468, Gm12801, Dynlt5, Gm12709, Oma1, Pars2, Yipf1, Ndc1, Zyg11b, Txndc12, Btf3l4, Eps15, Faf1, Cmpk1, Stil, Efcab14, Mknk1, Lrrc41, Uqcrh, Gpbp1l1, Nasp,
Btbd19, ENSMUSG00000095676, ENSMUSG00000094405, Rnf220, Zfp691, Ppih, Rlf, Ppie, Rragc, Gm12905, Meaf6, Gm12932, Psmb2, Zmym1, Zmym6, Tmem35b, Ak2, Bsdc1, Ptp4a2, Pef1, Snora16a, ENSMUSG00000105911, Trnau1ap, Rcc1, Phactr4,
Sesn2, Gm12981, ENSMUSG00000081647, Cd52, Rsrp1, Clic4, Srrm1, Ifnlr1, Zfp46, ENSMUSG00000101493, Eif4g3, Hp1bp3, Micos10, Capzb, Arhgef10l, Sdhb, ENSMUSG00000048406, Dnajc16, Pramel12, Ubiad1, Mtor, Tnfrsf9, Phf13, Espn, Acot7,
Lrrc47, Ski, Atad3a, Atad3aos, Mrpl20, Dvl1, Ints11, Cptp, Ube2j2, Gm16008, 9430015G10Rik, Akap9, Cldn12, Sri, Gm15730, Abcb1b, Gm5106, Dmtf1, Gm29254, Phtf2, Tmem60, Rsbn1l, Napepld, Pmpcb, Rint1,
Nub1, Prkag2, 2900005J15Rik, Insig1, Gm26608, Rbm33, Nom1, Slc5a6, Atraid, Nrbp1, Gm9970, Ppp1cb, Maea, Uvssa, Slbp, ENSMUSG00000106834, Wdr1, Clnk, Cpeb2, Med28, Ugdh, ENSMUSG00000089337, Gm43717, Tec, Slain2,
ENSMUSG00000052154, Scfd2, Fip1l1, Chic2, Exoc1, Ppat, Paics, Uba6, Mob1b, Thap6, Rchy1, ENSMUSG00000060183, Gm2673, Scarb2, Septin11, Gm43173, 2010109A12Rik, Ccni, Mrpl1, Gm42602, Gm42601, 5430416N02Rik, ENSMUSG00000098711, ENSMUSG00000098793, Gm42690,
Aff1, Gbp8, Gbp4, Gm43302, Gbp6, Lrrc8c, Mtf2, Ccdc18, Tmed5, Tmem175, Gak, Gtpbp6, Chfr, Golga3, ENSMUSG00000086247, Pgam5, Ep400, Gm15559, Pus1, Chek2, Hscb, Cox6a1, ENSMUSG00000107288, Prkab1, Spring1,
Rnft2, Med13l, Ddx54, Rita1, Ptpn11, Rpl6, Gm26205, Tmem116, Erp29, Mapkapk5, Adam1a, Gm42878, Acad12, Fam216a, Gpn3, Camkk2, Gm43684, Rnf34, Rhof, Diablo, Vps33a, Gm43661, Abcb9, Ogfod2, ENSMUSG00000085433,
Kmt5a, Tmed2, Ubc, Gm10382, Slc15a4, Gm43474, Sfswap, ENSMUSG00000104873, Psph, Cct6a, Chchd2, Tyw1, Rcc1l, B230377A18Rik, Gtf2ird2, Eif4h, Nsun5, Polr2j, Srrt, Pilrb1, ENSMUSG00000106478, Lamtor4, Trappc14, 6330418K02Rik, Sun1,
Ints1, Eif3b, Brat1, Ap5z1, Zfp12, Zfp316, BC030343, Fam220a, Smim10l3, Lmtk2, Arpc1b, Zkscan5, Rnf6, Rpl21, 4930500F04Rik, N4bp2l2, Rfc3, Tmem106b, Tes, Hilpda, Calu, Ahcyl2, Smkr-ps, Zc3hc1, Lncpint,
Chchd3, Slc35b4, Tmem140, Cnot4, Mtpn, Fmc1, Dennd11, Trbd1, Tpk1, Gm25283, Pdia4, Zfp398, ENSMUSG00000108117, Gimap7, Gimap1, ENSMUSG00000044867, Gimap3, Avl9, Vmn1r4, Ppm1k, Serbp1, Chmp3, ENSMUSG00000107406, Immt, Gm44771,
Rnf181, Mrpl19, Tet3, Snrpg, Pcbp1, Mxd1, Gm45217, Fgd5, Rbsn, Uba3, Itpr1, Gt(ROSA)26Sor, Mtmr14, Brpf1, Gm43935, Tada3, Arpc4, Emc3, Fancd2, Vhl, Tatdn2, Mbd4, Ift122, Zfp422, Rassf4,
Bms1, Dcp1b, Ccdc77, Bcl2l13, Phc1, Apobec1, Necap1, Gm20531, Lag3, Mlf2, Gapdh, Mrpl51, Ncapd2, ENSMUSG00000030337, Ndufa9, Itfg2, Cd69, Klrc2, Gm44182, Borcs5, Emp1, H2aj, ENSMUSG00000105415, Smco3, Arhgdib,
Pyroxd1, Cmas, ENSMUSG00000107839, Stk38l, Ipo8, 2610017A05Rik, Ndufa3, Cnot3, ENSMUSG00000085039, Tsen34, Mboat7, Leng8, D030047H15Rik, Ppp1r12c, Ppp6r1, Gm44878, Hspbp1, Ube2s, Isoc2b, Isoc2a, Gm44973, U2af2, Gm45133, Zfp78, Rps5,
Kptn, Dhx34, Bbc3, Slc1a5, Calm3, Irf2bp1, Fbxo46, ENSMUSG00000089636, Klc3, Mark4, Trappc6a, Bloc1s3, Ppp1r37, Tomm40, Lncob1, Nectin2, Bcl3, Zfp180, Pinlyp, Xrcc1, Zfp574, Pou2f2, Tgfb1, Hnrnpul1, Itpkc,
Pld3, 2310022A10Rik, Zfp60, Psmc4, Supt5, Gm44710, Paf1, Med29, Gmfg, Fbxo17, Mrps12, Sars2, Sirt2, Nfkbib, Hnrnpl, Gm44702, Ech1, Actn4, Yif1b, Zfp27, Mir7668, Zfp383, Zfp260, Zfp146, Gm5113,
Capns1, Nfkbid, Gramd1a, ENSMUSG00000086184, 1600014C10Rik, Zfp619, Gm33989, Zfp141, Etfb, Etfbl, Ctu1, ENSMUSG00000108783, Akt1s1, Tbc1d17, Mir707, Fuz, Irf3, Bcl2l12, Rras, Nosip, Prrg2, Gm45713, Flt3l, Kash5, Cd37,
Plekha4, Ppp1r15a, Grwd1, ENSMUSG00000110020, Odad1, Gm45442, ENSMUSG00000109673, Sergef, Ldha, Gm14377, Tubgcp5, Klf13, Selenos, Gm45081, Akap13, Pex11a, Wdr93, Ttll13, Ngrn, Vps33b, Iqgap1, Gm10160, Efl1, Saxo2, Tlnrd1,
Tmem135, Gm44995, Pcf11, Nars2, C230038L03Rik, Clns1a, Rsf1os2, Rnf169, Ucp2, Arap1, ENSMUSG00000110301, Clpb, Lamtor1, Tomt, Il18bp, Rrm1, Trim12c, Trim30c, Trim30a, Arfip2, ENSMUSG00000089847, Gm45799, Taf10, Tmem9b, 4930431P19Rik,
Rnf141, Gm45614, Far1, Psma1, 1110004F10Rik, ENSMUSG00000087621, Snord14a, Rps13, Coq7, Ccp110, Vps35l, ENSMUSG00000108979, Thumpd1, Eef2k, Ubfd1, Ears2, Dctn5, Palb2, Tnrc6a, Gm30717, Lat, Sh2b1, Bola2, Slx1b, Aldoa,
Ino80e, Hirip3, Kif22, Mylpf, Tbc1d10b, ENSMUSG00000000486, Itgal, Zfp747, Zfp764l1, Zfp688, Phkg2, Gm28198, Fbxl19, Fus, Oat, Ptpre, 5830432E09Rik, Or13a19, Or12j3, Sigirr, Tmem80, Deaf1, Gatd1, Rplp2, Pnpla2,
Tspan4, Chid1, Tollip, Mob2, Cars1, ENSMUSG00000086828, Nadsyn1, Dhcr7, Fadd, Pnpla6, Trappc5, Gm45231, Naxd, Cars2, Tubgcp3, 4931415C17Rik, Mcf2l, Cul4a, Pcid2, Gm10060, Gm21769, 2610005L07Rik, Atp7b, Alg11, Smim19,
Slc20a2, Kat6a, Gins4, Plekha2, ENSMUSG00000110148, Tacc1, Ddhd2, Gm17484, Mak16, Dctn6, Ppp1r3b, Gm45469, Eri1, Cenpu, Rwdd4a, Trappc11, Cdkn2aip, E030037K01Rik, Spcs3, Hpf1, Klhl2, Tma16, Gm10033, Zfp963, Zfp866,
Atp13a1, Borcs8, Rfxank, ENSMUSG00000079033, Ssbp4, Mpv17l2, Il12rb1, Myo9b, Haus8, Mrpl34, Jak3, Zfp709, Zfp961, Or1ab2, Calr3, 1700030K09Rik, Tmem38a, Smim7, Otud4, Smarca5, Scoc, Ndufb7, Tecr, Dnajb1, Gm45778,
Asf1b, Gm10644, Samd1, Mir8111, Dcaf15, Nacc1, Get3, Itfg1, Phkb, Lonp2, Cyld, Bbs2, Csnk2a2, E2f4, Dpep2, Chtf8, Pkd1l3, Ist1, Cmtr2, Vac14, Cog4, Sf3b3, Ddx19b, Exosc6, ENSMUSG00000084808,
Cfdp1, 4933408N05Rik, Wwox, Gm15655, Maf, 1700030J22Rik, Gcsh, Hsbp1, Mlycd, Mbtps1, Meak7, Cotl1, Gm28324, ENSMUSG00000110631, Banp, Gm27011, Cyba, Cdt1, Spg7, Chmp1a, Spata33, Tcf25, Afg3l1, Nup133, Gm45890,
Gm26397, Tomm20, Itgb1, Alkbh8, Kbtbd3, Aasdhppt, Dcun1d5, Dync2h1, Cep57, Fam76b, Gm47565, Sesn3, Mre11a, Ankrd49, Panx1, Bkgd, Taf1d, Cep295, Pin1, Eif3g, Fdx2, Gm49373, Raver1, ENSMUSG00000086016, ENSMUSG00000111497,
Smarca4, Ldlr, ENSMUSG00000097155, Elof1, ENSMUSG00000111856, Acp5, Bbs9, Vps26b, Ncapd3, Gm27201, Fli1, St3gal4, Ddx25, Pus3, H2ax, ENSMUSG00000105072, Gm48853, Hmbs, Vps11, Mpzl2, Zpr1, Zw10, ENSMUSG00000105991, Dlat, Fdxacb1,
Cfap68, Ppp2r1b, Mir34b, Mir34c, Gm6980, 4930550C14Rik, Npat, Atm, Idh3a, Dnaja4, Psma4, AY074887, Sin3a, Scamp2, Edc3, Clk3, Ccdc33, Stoml1, Parp6, Gm5122, Kif23, Aagab, Iqch, Map2k1, Dennd4a,
Ints14, ENSMUSG00000095738, ENSMUSG00000095892, Ppib, Herc1, Ca12, Aph1c, Gm17098, Rps27l, Adam10, Arpp19, Mapk6, 4933433G15Rik, Phip, Ttk, Gm29164, Syncrip, Tmed3, Plscr1, Dipk2a, Atp1b3, Pccb, Msl2, Amotl2, Cdv3,
Nudt16, Rbm15b, ENSMUSG00000102300, Sema3b, ENSMUSG00000102324, Rbm6, Mon1a, Gmppb, Usp4, Impdh2, Ccdc51, Tma7, Cdc25a, Elp6, Ptpn23, Stt3b, Azi2, Cmc1, Gm17399, Oxsr1, Nktr, Tcaim, Zfp445, Tmem42, Gm9856,
Gm49323, Ppp2r3d, Praf2, Kcnd1, Pim2, Bcor, Ndufb11, Rbm10, Timp1, Uxt, A230072C01Rik, Wdr44, Sash3, Rap2c, Idh3g, Ssr4, Flna, Emd, Snx12, Taf1, Pbdc1, Magt1, Phf8, Piga, Tmsb4x,
Hccs, Gm15246, Lypla1, Gm37988, Atp6v1h, ENSMUSG00000097797, Mybl1, ENSMUSG00000104025, Cops5, Cspp1, Slco5a1, Gm38319, Lactb2, Terf1, Rpl7, Gm7568, Tmem70, Ly96, Paqr8, 6720483E21Rik, Tram2, Gm28287, Tmem14a, Ptp4a1, Dst,
Arhgef4, Smim39, Gm37127, Hs6st1, Neurl3, Cnnm4, Sema4c, ENSMUSG00000087589, Gm33533, Inpp4a, ENSMUSG00000102231, Unc50, Coa5, ENSMUSG00000102650, Lipt1, Rev1, Aff3, Npas2, Rnf149, ENSMUSG00000097083, 1700066B17Rik, Gm16894, Il1rl2, Slc9a4, Gm35801,
Slc9a2, Mrps9, AI597479, Tgfbrap1, Fhl2, ENSMUSG00000100701, ENSMUSG00000101395, Tex30, Ercc5, ENSMUSG00000101702, Nabp1, Stat4, Gls, Nab1, Mfsd6, Inpp1, Akap19, Ormdl1, Pms1, Gm28778, Gm37863, Gtf3c3, Gm36955, Coq10b, ENSMUSG00000103030,
1700066M21Rik, 4930558J18Rik, Sgo2a, Aox1, Ppil3, Nif3l1, Orc2, Gm15834, Ndufb3, Hycc2, Cflar, Capstert, Tmem237, ENSMUSG00000097573, Mpp4, Gm29596, Cyp20a1, Abi2, Ctla4, Icos, Klf7, Ccnyl1, 2810408I11Rik, Fzd5, Xrcc5,
Tns1, Rufy4, Mir1928, Gm29358, Tmbim1, Rnf25, Stk36, Ttll4, Dnajb2, Dnpep, Gmppa, Tmem198, Scg2, Ap1s3, Gm38062, Gm28942, Gm37738, Trip12, Fbxo36, Cab39, Psmd1, Nucleolin, ENSMUSG00000073627, Cops7b, Dis3l2,
Eif4e2, Usp40, Hjurp, Sh3bp4, Cops8, Ilkap, Hes6, Per2, Gm28382, Cops9, Dusp28, Rnpepl1, 5033417F24Rik, Stk25, Gm28536, Ing5, Fam174a, St8sia4, Macir, Gm28404, Relch, Pign, Zcchc2, Gm7160, ENSMUSG00000054006,
Dsel, Ptpn4, Tmem177, Dbi, 3110009E18Rik, ENSMUSG00000101386, Ccdc93, Mgat5, Gm37772, Tmem163, Dars1, Gm25549, Mapkapk2, ENSMUSG00000089256, Rassf5, Ikbke, Gm37954, Ctse, Nucks1, Gm37676, Slc45a3, Gm29103, Klhdc8a, Tmcc2, Ppp1r15b,
Gm26616, Zbed6, Zc3h11a, Atp2b4, Btg2, Gm38140, Chit1, ENSMUSG00000096712, Ppp1r12b, Ube2t, Arl8a, Gm26642, Timm17a, Csrp1, Kif21b, Gm15850, Gm26781, Ddx59, 9230116N13Rik, Gm24086, ENSMUSG00000097448, Gm28556, Gm37101, Nek7, Lhx9,
Gm34816, Aspm, Cdc73, Glrx2, Rgs1, Ptgs2, Ptgs2os, Rnf2, ENSMUSG00000103238, 1700025G04Rik, Tsen15, Colgalt2, Arpc5, Rgl1, Lamc2, Shcbp1l, Glul, Teddm2, Mir8114, Stx6, Xpr1, Acbd6, Tor3a, ENSMUSG00000101905, Cryzl2,
Mrps14, Klhl20, Prdx6, Vamp4, Prrc2c, Slc19a2, Gm32569, Xcl1, 4930568G15Rik, Mpc2, Dcaf6, Creg1, Cd247, ENSMUSG00000102363, Gm37856, Pou2f1, Gm26665, Uck2, ENSMUSG00000102909, Mgst3, Hsd17b7, 3110045C21Rik, Uhmk1, 4930500M09Rik, Fcrlb,
Gm10522, Fcer1g, Ppox, Ufc1, Pfdn2, Nit1, Klhdc9, Cd244a, Ly9, Cd48, ENSMUSG00000103083, ENSMUSG00000059058, Gm37145, Tagln2, 4933439K11Rik, Dusp23, Ifi213, Ifi211, Ifi203, Opn3, Chml, Sdccag8, Cep170, Zbtb18, Gm26801,
Sccpdh, Gm37390, Ephx1, Srp9, Degs1, Gm37542, Mia3, Rpl21-ps1, Gm37800, Mtarc2, Bpnt1, Spata17, Gpatch2, Cenpf, Tatdn3, Nsl1, Atf3, 1700034H15Rik, Rcor3, Hhat, A130010J15Rik, Lamb3, Fbxo5, Nup43, Tab2,
Gm48614, Utrn, B230208H11Rik, Adat2, Pex3, Txlnb, ENSMUSG00000091367, Reps1, Perp, Il20ra, Slc35d3, Pex7, Gm48189, Gm5420, ENSMUSG00000097352, Gm10825, ENSMUSG00000112397, Mir6905, Akap7, L3mbtl3, Arhgap18, Gm18507, Echdc1, ENSMUSG00000110830, Rnf146,
Gm30698, Trmt11, Hint3, Hddc2, Zup1, Rwdd1, Gm26564, Tube1, Fam229b, Fyn, Rev3l, Traf3ip2os1, Mfsd4b3-ps, Fig4, Ak9, Mical1, Cd164, Ccdc162, Scml4, Gm48671, Bend3, 1700027J07Rik, Qrsl1, Rtn4ip1, Crybg1,
ENSMUSG00000075162, ENSMUSG00000110898, Hace1, Ascc3, ENSMUSG00000112766, Asf1a, Mcm9, Gm47917, Smpdl3a, LOC100504180, Gcc2, Ccdc138, Psap, Supv3l1, 4930507D05Rik, Ddx21, Gm47257, Hnrnph3, Ctnna3, 1110002J07Rik, Gm26576, Gm31763, Jmjd1c, Gm32255, Gm32515,
Arid5b, Ube2d1, Zwint, Gm46234, Adora2a, Gstt3, Gm20441, Gstt2, Gm867, Prmt2, Dip2a, Mcm3ap, Ybey, Lss, Slc19a1, Sumo3, Gm49325, Icosl, Cstb, Pdxk, ENSMUSG00000055704, Hacl2, 2610008E11Rik, Madcam1, Polr2e,
Stk11, Cirbp, Ndufs7, Gm15124, Gm15123, Rexo1, Csnk1g2, Mknk2, Lmnb2, Thop1, Pias4, Eef2, Zfr2, Matk, Mrpl54, ENSMUSG00000090230, Hmg20b, Mfsd12, Nfic, ENSMUSG00000076228, Gm16106, Gna11, Gm4924, Uqcc6, Hcfc2,
Chst11, Appl2, Tcp11l2, Polr3b, ENSMUSG00000097309, Ric8b, Mterf2, Ascl4, Nup37, Parpbp, Washc3, Gnptab, Tmpo, Gm32468, Lta4h, Amdhd1, Ccdc38, Usp44, Metap2, Fgd6, Vezt, Gm49628, Nr2c1, Ndufa12, Gm48657,
Cep83, Cep83os, Gm48868, Gm33543, Eea1, Gm48521, Poc1b, Galnt4, Gm48768, Dusp6, Tmtc2, Gm15663, Otogl, Ppp1r12a, E2f7, Phlda1, Gm19005, Atxn7l3b, ENSMUSG00000097185, Tbc1d15, Tmem19, Kcnmb4, Kcnmb4os2, Cnot2, Gm31593,
ENSMUSG00000112458, ENSMUSG00000112711, Gm4065, ENSMUSG00000112402, Cand1, Llph, Rxylt1, Ppm1h, Mir8104, Gm36208, Avil, Tsfm, Tspan31, A730063M14Rik, B4galnt1, Slc26a10, ENSMUSG00000098057, Inhbe, R3hdm2, Shmt2, Stat6, Rdh1, Rdh16f1, Hsd17b6, Prim1,
Rbms2, Gls2, Spryd4, Il23a, Cs, Coq10a, Slc39a5, ENSMUSG00000094650, Suox, Rab5b, Ormdl2, Sarnp, Gdf11, Bloc1s1, ENSMUSG00000087111, Selenom, Slc35e4, Mtfp1, Nipsnap1, Ap1b1, Ccdc117, Mrps24, Nudcd3, A730071L15Rik, Zmiz2,
ENSMUSG00000086839, Purb, Snora9, Snhg15, Hus1, Upp1, Zpbp, 1700042O10Rik, Pno1, Dnaaf10, Cep68, Slc1a4, Sertad2, Gm12053, ENSMUSG00000077621, Zrsr1, Commd1, Commd1b, Fam161a, Ahsa2, 1700030C12Rik, Gm47279, Vrk2, ENSMUSG00000068314, Cfap36,
Mtif2, Sptbn1, Acyp2, Psme4, Bod1, Nprl3, Ubtd2, Stk10, Lcp2, Rars1, Nudcd2, Hmmr, Rnf145, Havcr2, Rack1, Gm25296, Irgm1, Or2v1, Ifi47, Mapk9, Rnf130, Gm26542, Gm12199, Clk4, Msantd5l,
Phykpl, Gm39822, Xtbd1, Tcf7, Zcchc10, ENSMUSG00000049427, Carinh, Slc22a4, Gm12223, Il3, Fnip1, Hint1, Anxa6, Gm2a, Slc36a3os, Galnt10, Cnot8, ENSMUSG00000087347, Sh3bp5l, Cfap144, 2810021J22Rik, Btnl10, Trim11, 2310058D17Rik, Mrpl55,
2610507I01Rik, 2310033P09Rik, ENSMUSG00000072898, Arf1, Zkscan17, 4933439C10Rik, Or2w25, Med9, Med9os, Pemt, Mir6921, Flii, Mief2, Shmt1, Usp22, Aldh3a2, Mapk7, Epn2, Prpsap2, Specc1, Adora2b, Pigl, Cenpv, Gm27194, Gm10428,
Tvp23b, ENSMUSG00000086677, Mir744, Adprm, Sco1, ENSMUSG00000055134, Pik3r6, Pfas, Ctc1, Gm12306, Hes7, Kcnab3os, Wrap53, Cd68, Chrnb1, Spem3, Gps2, Arrb2, Slc25a11, Rnf167, Rpain, Nup88, C1qbp, Nlrp1a, Nlrp1b,
Txndc17, 4933427D14Rik, Gm57849, Ggt6, Mybbp1a, Zzef1, Cyb5d2, Ncbp3, Mettl16, Tsr1, Gm28180, Hic1, Ovca2, Mir22, Dbil5, Gemin4, Timm22, Abr, Gosr1, Tmigd1, Blmh, Coro6, Taok1, Myo18a, Phf12,
Dhrs13, Dhrs13os, Eral1, Pigs, Unc119, Nlk, Nos2, Ksr1, ENSMUSG00000070354, Evi2a, ENSMUSG00000086474, Utp6, Crlf3, Psmd11, Cdk5r1, Ccl1, ENSMUSG00000081828, Rad51d, Slfn9, Slfn3, Taf15, Ccl5, ENSMUSG00000084666, Dusp14, Acaca,
Mrm1, Ggnbp2, Appbp2, Appbp2os, Brip1, Brip1os, Dhx40, Smg8, ENSMUSG00000099291, ENSMUSG00000104856, Mtmr4, Mir142b, Mir142, Mrps23, Cox11, Stxbp4, Nme2, Luc7l3, Rsad1, Ppp1r9b, Itga3, Slc35b1, Gm29477, Spop, Zfp652,
Abi3, Gngt2, Skap1, ENSMUSG00000075586, Cdk5rap3, D030028A08Rik, Pnpo, Scrn2, Gm11573, Npepps, Gm11592, Socs7, Epop, Psmb3, B230217C12Rik, Rpl19, Fbxl20, Med1, Stard3, 1700003D09Rik, Mien1, Gm12352, Ormdl3, Med24, Nr1d1,
Msl1, Krt10, Gm11940, Krtap2-4, Gast, Hap1, Acly, Rab5c, Kcnh4, Mlx, Coa3, Cntd1, Becn1, Psme3, Vat1, Rnd2, ENSMUSG00000065820, ENSMUSG00000064702, ENSMUSG00000065944, Arl4d, 4930417O22Rik, Dusp3, Cfap97d1, Tmem101, Lsm12,
G6pc3, Slc25a39, Gpatch8, Ccdc43, Eftud2, Dnaaf19, Spata32, Arhgap27, Arhgap27os3, Lyzl6, Nsf, ENSMUSG00000106014, Mettl2, Limd2, ENSMUSG00000075480, Tcam1, Tex2, Cep95, Ddx5, Bptf, Nol11, Psmd12, ENSMUSG00000086078, ENSMUSG00000084978, ENSMUSG00000082544,
Gna13, Gm11696, ENSMUSG00000045065, Gm22378, Fam20a, Map2k6, Gm11674, Sstr2, Gprc5c, Cd300lb, Kctd2, Atp5pd, Jpt1, Nup85, Mif4gd, H3f3b, Unc13d, Wbp2, Mrpl38, Fbf1, Srp68, Foxj1, Rnf157, Prpsap1, Snhg16,
Snord1c, Gm11732, Tmc6, Tmc8, Birc5, Lgals3bp, Enpp7, Eif4a3, Baiap2, Gm11767, Cep131, Slc38a10, ENSMUSG00000085636, Hgs, Arl16, P4hb, Mafg, Pycr1, Fasn, Csnk1d, Gm11774, Cd7, Cybc1, Narf, Foxk2,
Rab40b, Mir7236, Tbcd, Rab10, Kif3c, Dtnb, Dnmt3aos, Adcy3, Ncoa1, Sf3b6, Wdcp, Rhob, Pum2, Mycn, Ddx1, Nbas, Slc66a3, Taf1b, Klf11, Gm9318, Kidins220, Rsad2, Cmpk2, Rnaseh1, Sntg2,
ENSMUSG00000092653, Dld, Gm29541, Dus4l, Cog5, Ccdc71l, ENSMUSG00000112171, ENSMUSG00000092931, Atxn7l1, F730043M19Rik, Twist1, Snx13, Bzw2, Ankmy2, Etv1, Scin, Lsmem1, Gm17056, Pnpla8, Gm47096, Nubpl, Baz1a, Mettl28, Srp54a, Ppp2r3c,
Prorp, Brms1l, Mbip, Gm22973, Trappc6b, Mia2, Rps29, ENSMUSG00000099021, ENSMUSG00000105788, ENSMUSG00000106279, Lrr1, Dnaaf2, Pole2, Gm47545, ENSMUSG00000099250, ENSMUSG00000105145, ENSMUSG00000105398, Vcpkmt, Atl1, Map4k5, Gm3086, Sav1, Nin, Gm48847, ENSMUSG00000112950,
Psma3, Gm47556, Daam1, Mnat1, Gm8075, Hif1a, Sgpp1, Esr2, Mthfd1, Gm47525, ENSMUSG00000112096, Fut8, ENSMUSG00000112150, Pigh, Arg2, Vti1b, Rdh11, Cox16, Pcnx1, Sipa1l1, Gm48242, Zfyve1, Zfp410, Gm47484, Fcf1,
Arel1, Dlst, Mlh3, Nek9, Jdp2, Gm47863, Flvcr2, Tgfb3, Gm48008, Ift43, Angel1, Irf2bpl, Cipc, Sptlc2, Kcnk10, Ptpn21, Gm47196, Kcnk13, Calm1, Cpsf2, Ndufb1, Asb2, Serpina3i, Gm47672, Evl,
Ppp2r5c, ENSMUSG00000113361, Wdr20, Rcor1, Lbhd2, Gm48248, Mark3, 2810029C07Rik, Gm15996, Tmem179, Gpr132, Gm47474, Btbd6, Pacs2, Tex22, ENSMUSG00000102888, Ighv1-12, Ighv1-49, ENSMUSG00000094787, Ighv8-7, Gm30948, ENSMUSG00000104452, Ighv1-58, Ighv1-82, ENSMUSG00000096150,
Zfp386, Vipr2, Esyt2, Gm48079, Dnah11, Gdi2, Tasor2, Net1, Gm35413, Gm47507, Idi1, Gm48574, Gm48888, Lgals8, Lyst, Gng4, Tbce, Gm48017, AW209491, Inhba, Vps41, Trgv7, Elmo1, Gm7614, Zkscan3,
ENSMUSG00000082396, Zkscan8, H4c11, ENSMUSG00000085331, H1f5, H2bc22, H2ac22, ENSMUSG00000106281, ENSMUSG00000113440, H4c4, H1f6, H4c3, H1f2, Carmil1, Cmah, ENSMUSG00000084788, Gm22013, Gmnn, BC005537, Cdkal1, Exoc2, ENSMUSG00000056257, ENSMUSG00000087276, Bphl, Tubb2b,
Eci2, 1700011B04Rik, Rpp40, Gm48746, ENSMUSG00000114708, ENSMUSG00000114329, ENSMUSG00000100760, Gm29458, Gm47751, Snrnp48, Gcnt2, Tmem14c, Smim13, Gm48570, Phactr1, Tbc1d7, Gfod1, Mcur1, Gm33958, ENSMUSG00000113987, Cap2, ENSMUSG00000114752, Nhlrc1, Dek, ENSMUSG00000114681,
A930002C04Rik, Ninj1, Spin1, Gm32834, Gadd45g, Gm26651, ENSMUSG00000113399, Cltb, Zfp346, Nsd1, Rab24, Lman2, Fam193b, Caml, Macroh2a1, Smad5, ENSMUSG00000098328, ENSMUSG00000098614, ENSMUSG00000098732, Klhl3, Idnk, Gm48295, Gkap1, Kif27, Hnrnpk,
Rmi1, Gm47918, ENSMUSG00000021557, ENSMUSG00000114526, Dapk1, Gm47584, Gm47586, ENSMUSG00000102282, Gm47418, Cdc14b, 1810034E14Rik, Cdk20, ENSMUSG00000113696, Zfp369, Ptdss1, Mterf3, Zfp712, ENSMUSG00000114516, Gm28557, Zfp455, Zfp595, Gm17039, Gm28044, Zfp953, Zfp459,
Zfp874b, Zfp87, Gm26965, Zfp748, 9430065F17Rik, Zfp738, Zfp85, Srd5a1, Nsun2, Med10, Ice1, Slc12a7, Trip13, Brd9, Gm46430, Glrx, ENSMUSG00000114554, 9330111N05Rik, Gm4211, Polr3g, Mblac2, Tmem161b, A230107N01Rik, Ccnh, Msh3,
Dhfr, Fam151b, Mtx3, A630019I02Rik, Jmy, Wdr41, F2rl1, Polk, Cert1, Gm48575, Gcnt4, Plp2rt, Hexb, Fcho2, Gm35215, ENSMUSG00000089488, Gm807, ENSMUSG00000097828, ENSMUSG00000114282, Gtf2h2, Ocln, Marveld2, Pik3r1, Mast4, ENSMUSG00000047643,
Gm47851, Nln, Sgtb, Trappc13, Trim23, Shld3, Shisal2b, Rgs7bp, ENSMUSG00000042590, Dimt1, 3830408C21Rik, Plk2, ENSMUSG00000109853, ENSMUSG00000114775, Gm48533, ENSMUSG00000085204, Gm15326, ENSMUSG00000086092, Ankrd55, ENSMUSG00000114656, Slc38a9, Mtrex, Dhx29, Ccno, Mcidas,
ENSMUSG00000088814, Snx18, Ndufs4, Gm47776, Parp8, Tmem267, 3110070M22Rik, Hmgcs1, Nim1k, ENSMUSG00000114369, Rpp14, Pxk, Kctd6, Ngly1, Oxsm, Gm47797, Gm48163, Nr1d2, Ube2e2, ENSMUSG00000114224, Gm48781, Kcnk5, Ppp3cb, 1810062O18Rik, Usp54,
ENSMUSG00000099966, Chchd1, ENSMUSG00000097577, Ap3m1, Adk, Dusp13b, ENSMUSG00000084940, Samd8, Polr3a, Zmiz1, Gm32307, Ppif, Zcchc24, Anxa11, Slmap, Dennd6a, Appl1, Tasor, Tkt, Prkcd, Rft1, Stimate, Itih1, Uqcc5, Dnah1,
Gm49217, Capn7, Hacl1, Btd, Gm49387, ENSMUSG00000115120, Glud1, Wapl, ENSMUSG00000115007, Gm49364, Txndc16, Gpr137c, Ero1a, Styx, Gnpnat1, Cdkn3, Cnih1, Gm48933, Gmfb, ENSMUSG00000115410, Gch1, Mapk1ip1l, ENSMUSG00000114977, Lgals3, Dlgap5,
Fbxo34, Ttc5, Tep1, Gm26782, Tox4, Rab2b, Gm26328, Trav6n-6, Trdv2-2, Gm43647, Trdv4, Gm43434, Traj7, Haus4, ENSMUSG00000064742, Cdh24, Gm17606, Homez, Pabpn1, Cmtm5, ENSMUSG00000100162, Zfhx2, Ap1g2, Dcaf11, ENSMUSG00000053588,
Psme1, Ipo4, Ripk3, Cbln3, Khnyn, ENSMUSG00000114820, Cpap, Ift88, Eef1akmt1, 1700039M10Rik, Xpo4, Fgf9, ENSMUSG00000090881, Phf11a, Nup58, Mtmr6, Spata13, Tnfrsf19, Ebpl, Spryd7, ENSMUSG00000102151, Fam124a, Ctsb, Mtmr9, Pinx1,
Kif13b, Pbk, Ccdc25, Clu, Trim35, 1700001G11Rik, Bnip3l, Kctd9, Cdca2, Dock5, R3hcc1, 9930012K11Rik, Gm4240, Lgi3, Dmtn, Xpo7, Dok2, Cysltr2, Med4, Esd, Lrch1, Gm4278, Lrrc63, Siah3, Slc25a30,
Gtf2f2, Tsc22d1, Dnajc15, Epsti1, Dgkh, Vwa8, Rgcc, Naa16, Mtrf1, Kbtbd6, Wbp4, Elf1, ENSMUSG00000115821, Tbc1d4, Commd6, Gm34643, Mycbp2, 4930432J09Rik, Gm48971, Gpr180, Sox21, Sox21os1, Mbnl2, Farp1, Gm9395,
Gpr183, Clybl, Selenop, Rimoc1, Gm2093, Oxct1, ENSMUSG00000087221, Card6, Ttc33, ENSMUSG00000087532, ENSMUSG00000114998, Gm20957, Osmr, Nup155, Nadk2, Lmbrd2, Skp2, Il7r, Dnajc21, Zfr, Gm5468, Myo10, Retreg1, Trio, Ropn1l,
Gm49208, Cct5, Cox6c, Rnf19a, Gm34150, Gm49262, Rrm2b, ENSMUSG00000115249, Gm8705, Atp6v1c1, Rims2, Oxr1, Angpt1, ENSMUSG00000097805, Emc2, Gm10373, Pkhd1l1, Ebag9, Trps1, Mir1907, Mtbp, Mrpl13, 9130401M01Rik, Tyw2, Gm7691,
Washc5, Nsmce2, Gm36677, Trib1, Gm2682, Gm49498, Gm37947, Pvt1, ENSMUSG00000098998, ENSMUSG00000098308, Gm41336, Efr3a, Kcnq3, Gm27242, Tmem71, Sla, ENSMUSG00000116289, Zfat, Trappc9, Ago2, Ptk2, Gm49066, Slc45a4, ENSMUSG00000099958, Arc
